Transcription factor: FOXK1 (forkhead box K1)
Species: Homo sapiens
Database: ChEA3, ARCHS4 co-expression library
Content: the 300 genes whose expression follows the factor's most closely across public RNA-seq samples

Co-expressed genes (300):
TNRC18, KMT2D, PRRC2B, INTS1, NCOR2, PRR12, PKD1P1, PRRC2A, HCFC1, RAI1, SBF1, SRCAP, CIC, SCRIB, MAVS, PCNX3, HUWE1, TRRAP, PLEC, MPRIP, TRIO, PTPRS, ZC3H7B, HERC2, UBR4,
MTCL2, SEC16A, NPLOC4, POLR1A, BCL9L, ARHGAP35, MLLT6, GCN1, RPTOR, CHD3, URB1, SRRM2, SYMPK, MICAL3, KMT2B, ANKRD52, FBXL19, SKI, FBRSL1, CCDC85C, DYNC1H1, EPN1, CLUH, PRPF8, MEGF8,
TCF20, SCAF1, BLTP2, KDM5C, TAOK2, PIEZO1, CAPN15, TRIM56, ERF, GATAD2A, MLXIP, HNRNPUL1, LMNB2, SUPT6H, INCENP, CDC42BPB, ANKLE2, PLXNA1, POM121, PKD1, POLE, GTF3C1, GOLGA3, ATN1, MAZ,
PSMA4, GIGYF1, ZNF598, LENG8, JRK, SZT2, SMG1, ANKRD11, MAFK, MBD3, NFIC, CENPB, SFT2D2, LARP1, EIF4G1, PHRF1, PSMB1, PGAM5, REXO1, SPTAN1, HECTD4, SLC4A2, RREB1, LIMD1, ITPR3,
C2CD3, ZNF512B, SETD1A, PSMA2, TRIM41, PPP1R9B, KIAA1328, MYH9, NUMA1, ATP5PO, MYBBP1A, COXFA4, ASXL1, INPPL1, FBRS, ZNF609, RANGAP1, ATP5MG, TNPO2, DVL1, DHX37, LTBP3, SREBF2, SPEN, HNRNPL,
GNG5, OSTC, SAMD4B, EEF2, ZMIZ2, CREBBP, AGRN, NSD2, NOP10, FLNA, BRF1, SETD1B, DAD1, ZNF865, LAMA5, PLXNB2, SMARCC2, CEP250, HINT1, WTIP, PARK7, FAM168B, PTPN23, PLCD3, SSH1,
SRP14, NDUFA6, SNRPG, UGGT1, CEP170B, NEURL4, ABL1, POLR2J3, NACC1, PSMA3, MROH1, MACF1, NOTCH2, UPF1, LLGL1, POM121C, ZNF445, NDUFS5, PRDX3, ZDHHC8, BAG6, SF1, SEC61B, SLC7A1, SIPA1L3,
SERF2, ATXN2L, TMEM258, KDM2A, DOT1L, COX7A2, TONSL, NR2C2, BRK1, CCDC125, PGPEP1, TXNDC17, LMTK2, FRK, CHD4, KIF1C, CICP14, WDR90, DNM2, NDUFA13, ATP6V1G1, ARID1A, MNT, INTS3, CAD,
COX4I1, SF3B6, ATP8B2, TOMM5, ABRACL, HIPK2, WNK1, CBX6, MAPK8IP3, IRAK1, FLNB, CSNK1E, MRPL51, NDUFB3, VPS13D, RPAP2, U2AF2, NDUFAB1, PSMB5, DDX39B, LSM3, PKN1, H6PD, PEAK1, MICALL1,
POMP, NCKAP5L, IRF2BP1, RBX1, MRPL13, CLIP2, MINK1, DYNLL1, GATAD2B, UQCR10, FLYWCH1, SMG5, MTA1, MTA2, PRKDC, RNF169, NDUFA12, SNRNP200, SGSM2, MED13L, SACK1H, ACTN4, ATP5PB, TBC1D9B, ADGRL1,
EEF1E1, ACIN1, CUL9, PLCG2, ATP5MC1, FAM228B, PCSK7, NDUFB4, PLCG1, JADE2, PEX26, SNRNP70, TBC1D10B, PTPN14, ZC3H4, GOLGA2P7, RASEF, FASN, NDUFA1, UBL5, ATP5F1C, MYORG, PSMA6, NDUFB8, SSBP1,
FAM168A, TSC2, BTBD2, WDPCP, SMCR8, TTYH3, PRKCSH, COX5A, CSNK1D, SYNGAP1, STRN4, GTF3C6, RPL15, STK11, PACS2, COX6A1, TMEM14C, KIAA1671, UBTF, NEDD4, EXTL3, MYO18A, NDUFB6, COX6B1, SUMO1
